Organism: Rattus norvegicus
Source: Alliance of Genome Resources disease annotations
Evidence codes: IEA electronic annotation

Associated genes (9):
- Stat4 (signal transducer and activator of transcription 4): implicated via orthology, IEA based on STAT4 (Hsa)
- RT1-Bb (RT1 class II, locus Bb): implicated via orthology, IEA based on HLA-DQB1 (Hsa)
- RT1-Ba (RT1 class II, locus Ba): implicated via orthology, IEA based on HLA-DQA1 (Hsa)
- RT1-B (RT1 class II, locus B): implicated via orthology, IEA based on HLA-DQB1 (Hsa)
- Itgb2 (integrin subunit beta 2): marker via orthology, IEA based on ITGB2 (Hsa)
- RT1-Db1 (RT1 class II, locus Db1): implicated via orthology, IEA based on HLA-DRB1 (Hsa)
- Tnf (tumor necrosis factor): marker via orthology, IEA based on TNF (Hsa)
- Ifng (interferon gamma): marker via orthology, IEA based on IFNG (Hsa)
- RT1-Db2 (RT1 class II, locus Db2): implicated via orthology, IEA based on HLA-DRB1 (Hsa)

Disease: Vogt-Koyanagi-Harada disease
An autoimmune disease that is caused by T helper cell mediated autoimmune attack of melanocytes resulting in inflammation of the inside of the eye, whitening of hair, skin pigment loss, and meningitis.
Identifier: DOID:12297
Synonyms: Harada's disease; uveomeningoencephalitic syndrome; uveomeningoencephalitides; Uveomeningoencephalitis; VKH Syndrome; VKH Syndrome (Vogt Koyanagi Harada)
Parent terms: is a autoimmune disease of skin and connective tissue; is a uveitis; is a syndrome; is a autoimmune disease of the nervous system
